D-lactate dehydrogenase (NAD+) activity
Xenopus tropicalis, Gene Ontology annotations

Catalysis of the reaction: (R)-lactate + NAD+ = H+ + NADH + pyruvate.

Identifier: GO:0008720
Parent terms: is a D-lactate dehydrogenase activity; is a (2R)-2-hydroxyacid dehydrogenase (NAD+) activity
Aspect: molecular function
Evidence codes: IBA biological aspect of ancestor

Genes annotated directly (1):
- ldhd (lactate dehydrogenase D): enables, IBA
